# familial temporal lobe epilepsy 8

Organism: Xenopus laevis
Source: Alliance of Genome Resources disease annotations
Evidence codes: IEA electronic annotation

A temporal lobe epilepsy characterized by autosomal dominant inheritance of complex partial seizures with occasional secondary generalization and that has material basis in heterozygous mutation in the GAL gene on chromosome 11q13.

Associated genes (2):
- gal.2.L (galanin prepropeptide, gene 2 L homeolog): implicated via orthology, IEA based on GAL (Hsa)
- gal.2.S (galanin prepropeptide, gene 2 S homeolog): implicated via orthology, IEA based on GAL (Hsa)

Identifier: DOID:0060754
Synonyms: ETL8; GAL-related condition
Parent terms: is a autosomal dominant disease; is a temporal lobe epilepsy
